Mcidas
Mus musculus, miEAA, miRTarBase mature

microRNAs (6):
mmu-miR-466i-5p, mmu-miR-466k, mmu-miR-466d-5p, mmu-miR-210-3p, mmu-miR-466f, mmu-miR-466l-5p
